Organism: Caenorhabditis elegans
Source: Gene Ontology annotations
Aspect: biological process
Evidence codes: IBA biological aspect of ancestor; IMP mutant phenotype

Genes annotated directly (6):
- mctp-1 (C2 domain-containing protein): involved in, IBA
- lin-2 (Protein lin-2): involved in, IBA
- ric-19 (Resistance to inhibitors of cholinesterase protein 19): involved in, IMP PMID:11029035
- unc-17 (Vesicular acetylcholine transporter unc-17): involved in, IMP PMID:15914662
- snt-1 (C2 domain-containing protein;Synaptotagmin-1): involved in, IMP PMID:15914662
- slo-1 (BK channel;Calcium-activated potassium channel slo-1): involved in, IMP PMID:11738032

Further genes annotated to more specific terms (30):
- sphk-1 (Sphingosine kinase 1)
- egl-3 (Neuroendocrine convertase 2)
- unc-29 (Acetylcholine receptor subunit beta-type unc-29)
- aex-1 (C2 domain-containing protein aex-1)
- aex-3 (MAP kinase-activating death domain protein)
- rho-1 (Ras-like GTP-binding protein rhoA)
- rap-1 (Ras-related protein Rap-1)
- vha-12 (V-type proton ATPase subunit B 1)
- tbc-2 (PH domain-containing protein)
- egl-21 (Carboxypeptidase E)
- ida-1 (Receptor-type tyrosine-protein phosphatase-like ida-1)
- cla-1 (Protein clarinet)
- pag-3 (Zinc finger protein GFI1 homolog pag-3)
- tom-1 (Lethal giant larvae homologue 2 domain-containing protein;V-SNARE coiled-coil homology domain-containing protein)
- mef-2 (MEF2 transcription factor homolog)
- egl-8 (1-phosphatidylinositol 4,5-bisphosphate phosphodiesterase;1-phosphatidylinositol 4,5-bisphosphate phosphodiesterase beta egl-8;Phosphoinositide phospholipase C)
- eat-17 (Rab GTPase-activating protein eat-17)
- snt-5 (C2 domain-containing protein)
- unc-26 (Synaptojanin)
- slo-2 (RCK N-terminal domain-containing protein)
- nlg-1 (Carboxylesterase type B domain-containing protein;Neuroligin-1)
- gar-3 (Muscarinic acetylcholine receptor gar-3)
- DH11.5 (C2 domain-containing protein)
- unc-32 (V-type proton ATPase 116 kDa subunit a 1)
- unc-18 (Acetylcholine regulator unc-18)
- pkc-1 (Protein kinase C;Protein kinase C-like 1B)
- snt-3 (C2 domain-containing protein)
- ZK669.5 (GTP-binding protein Rheb;GTP-binding protein Rhes)
- snt-2 (Synaptotagmin 2)
- unc-10 (Rab-3-interacting molecule unc-10)

GO term: regulation of neurotransmitter secretion
Any process that modulates the frequency, rate or extent of the regulated release of a neurotransmitter from a cell.
Identifier: GO:0046928
Parent terms: is a modulation of chemical synaptic transmission; is a regulation of neurotransmitter transport; is a regulation of secretion by cell
Regulates: regulates neurotransmitter secretion
Child terms with annotated genes: positive regulation of neurotransmitter secretion (15); regulation of acetylcholine secretion, neurotransmission (10); negative regulation of neurotransmitter secretion (2); regulation of synaptic vesicle exocytosis (13)
